Organism: Mus musculus
Source: MouseCyc, ConsensusPathDB

Genes (2):
- Gpt2 (glutamic pyruvate transaminase (alanine aminotransferase) 2)
- Gpt (glutamic pyruvic transaminase, soluble)

Pathway: alanine biosynthesis II
